Organism: Homo sapiens
Source: Enrichr library DisGeNET
Set type: genes associated with a disease
Resource: https://www.disgenet.org

Genes (82):
MBD5 DLX4 ALG3 DOCK6 MED12 AP4E1 SEC24C GJA5 MYO18B LTBP3 SPRTN USP9X SRCAP COMT SNIP1 DGCR6 RNU4ATAC FMR1 EFEMP2 AP4M1 COL11A2 HECW2 KMT2B KCNJ2 CPT2
TBCK CAMTA1 ESS2 MED13L SMARCAL1 TWIST2 TRPS1 GP1BB FOXG1 MMP2 TAF1 PACS1 PYCR2 DGCR2 DGCR8 ECE1 JMJD1C ARID1B SATB2 UFD1 RREB1 PQBP1 ECEL1 CIT UNC80
CCNQ ARVCF KIFBP SOX5 COL2A1 SRD5A3 CCDC8 PIGY AP4B1 BRAF OBSL1 SLC35C1 TBX1 RBMX CUL7 AP4S1 FREM1 WAC NHEJ1 SHANK3 KAT6B HIRA DYRK1A ALDH6A1 ABCC9
KANSL1 EXT1 SLC25A46 SMC3 FBN1 GJA8 SC5D

Gene list: Bulbous nasal tip
